Disease: Malignant neoplasm of kidney
Species: Homo sapiens
Database: DisGeNET, curated associations
UMLS: C0740457
Class: Neoplastic Process

Associated genes (45):
- VHL (von Hippel-Lindau tumor suppressor): score 0.70; CGI, CTD, GENOMICS_ENGLAND; 1 papers
- FH (fumarate hydratase): score 0.60; CGI, GENOMICS_ENGLAND; 0 papers
- FLCN (folliculin): score 0.60; CGI, GENOMICS_ENGLAND; 0 papers
- BAP1 (BRCA1 associated deubiquitinase 1): score 0.56; CGI, CTD; 1 papers
- IL2 (interleukin 2): score 0.40; CTD; 4 papers
- PTEN (phosphatase and tensin homolog): score 0.40; GENOMICS_ENGLAND; 0 papers
- TP53 (tumor protein p53): score 0.40; UNIPROT; 0 papers
- MET (MET proto-oncogene, receptor tyrosine kinase): score 0.39; GENOMICS_ENGLAND; 0 papers
- SDHB (succinate dehydrogenase complex iron sulfur subunit B): score 0.35; GENOMICS_ENGLAND; 0 papers
- GSTT1 (glutathione S-transferase theta 1): score 0.34; CTD; 1 papers
- ABCB1 (ATP binding cassette subfamily B member 1): score 0.34; CTD; 1 papers
- CDKN1B (cyclin dependent kinase inhibitor 1B): score 0.33; CTD; 1 papers
- NDRG1 (N-myc downstream regulated 1): score 0.33; CTD; 1 papers
- TSC2 (TSC complex subunit 2): score 0.32; CTD; 3 papers
- AXL (AXL receptor tyrosine kinase): score 0.31; CTD; 1 papers
- CCND1 (cyclin D1): score 0.31; CTD; 1 papers
- BRAF (B-Raf proto-oncogene, serine/threonine kinase): score 0.31; CTD; 1 papers
- CYP1A1 (cytochrome P450 family 1 subfamily A member 1): score 0.31; CTD; 1 papers
- NF2 (NF2, moesin-ezrin-radixin like (MERLIN) tumor suppressor): score 0.31; CGI; 0 papers
- MAPK1 (mitogen-activated protein kinase 1): score 0.31; CTD; 1 papers
- MAPK3 (mitogen-activated protein kinase 3): score 0.31; CTD; 1 papers
- PTGS2 (prostaglandin-endoperoxide synthase 2): score 0.31; CTD; 1 papers
- SOD2 (superoxide dismutase 2): score 0.31; CTD; 1 papers
- TNFSF10 (TNF superfamily member 10): score 0.31; CTD; 1 papers
- ATP7B (ATPase copper transporting beta): score 0.30; CTD; 1 papers
- BRCA2 (BRCA2 DNA repair associated): score 0.30; UNIPROT; 0 papers
- KYAT1 (kynurenine aminotransferase 1): score 0.30; CTD; 1 papers
- EIF4EBP1 (eukaryotic translation initiation factor 4E binding protein 1): score 0.30; CTD; 1 papers
- TNFRSF9 (TNF receptor superfamily member 9): score 0.30; CTD; 1 papers
- RAF1 (Raf-1 proto-oncogene, serine/threonine kinase): score 0.30; CTD; 1 papers
- RANBP1 (RAN binding protein 1): score 0.30; CTD; 1 papers
- SLC5A5 (solute carrier family 5 member 5): score 0.30; CTD; 1 papers
- HLTF (helicase like transcription factor): score 0.30; CTD; 1 papers
- AURKA (aurora kinase A): score 0.30; CTD; 1 papers
- TPH1 (tryptophan hydroxylase 1): score 0.30; CTD; 1 papers
- TPT1 (tumor protein, translationally-controlled 1): score 0.30; CTD; 1 papers
- IL32 (interleukin 32): score 0.30; CTD; 1 papers
- DNM3 (dynamin 3): score 0.30; CTD; 1 papers
- HPGDS (hematopoietic prostaglandin D synthase): score 0.30; CTD; 1 papers
- UBE2T (ubiquitin conjugating enzyme E2 T): score 0.30; CTD; 1 papers
- BCOR (BCL6 corepressor): score 0.30; CTD; 1 papers
- HAMP (hepcidin antimicrobial peptide): score 0.30; CTD; 1 papers
- FIGNL1 (fidgetin like 1): score 0.30; CTD; 1 papers
- RASSF5 (Ras association domain family member 5): score 0.30; CTD; 1 papers
- ESCO2 (establishment of sister chromatid cohesion N-acetyltransferase 2): score 0.30; CTD; 1 papers
